# dorsal spinal cord interneuron anterior axon guidance

Organism: Gallus gallus
Source: Gene Ontology annotations
Aspect: biological process
Evidence codes: IDA direct assay

The process in which the migration of an axon growth cone of a dorsal spinal cord interneuron is directed to a specific target site in the anterior direction along the anterior-posterior body axis in response to a combination of attractive and repulsive cues. The anterior-posterior axis is defined by a line that runs from the head or mouth of an organism to the tail or opposite end of the organism.

Genes annotated directly (1):
- LHX9 (LIM homeobox 9): involved in, IDA PMID:19545367

Identifier: GO:0097380
Parent terms: is a anterior/posterior axon guidance; is a dorsal spinal cord interneuron axon guidance
